abolished protein localization to endoplasmic reticulum, with protein mislocalized to cytoplasm
Schizosaccharomyces pombe, PomBase single-locus phenotype annotations

A cell phenotype observed in the vegetative growth phase of the life cycle in which the localization of a protein to the endoplasmic reticulum is abolished, and some of the protein is present in the cytoplasm instead.

Identifier: FYPO:0007449
Synonyms: abolished protein localization to endoplasmic reticulum, with protein mislocalized to cytoplasm during vegetative growth; abolished protein localization to ER, with protein mislocalized to cytoplasm
Parent terms: is a protein mislocalized to cytoplasm during vegetative growth; is a abnormal protein localization to endoplasmic reticulum during vegetative growth; is a abolished protein localization to endoplasmic reticulum

Genes whose perturbation gives this phenotype (2):
- epr1 (ATPase co-chaperone protein): epr1-N339 (partial_amino_acid_deletion, Not assayed or wild type, microscopy) PMID:32735772; epr1-FFAT (amino_acid_mutation, Overexpression, Western blot assay) PMID:32735772
- scs22 (VAMP/synaptobrevin-associated protein family protein): scs22delta (deletion, microscopy) PMID:32735772
